right ventricular cardiac muscle tissue morphogenesis
Sus scrofa, Gene Ontology annotations

The process in which the anatomical structures of the right cardiac ventricle muscle are generated and organized.

Identifier: GO:0003221
Synonyms: right ventricle myocardium morphogenesis
Parent terms: is a ventricular cardiac muscle tissue morphogenesis; part of cardiac right ventricle morphogenesis
Aspect: biological process
Evidence codes: IEA electronic annotation

Genes annotated directly (2):
- NKX2-5 (NK2 homeobox 5): involved in, IEA
- ZFPM2 (zinc finger protein, FOG family member 2): involved in, IEA
